D-xylulokinase activity
Caenorhabditis elegans, Gene Ontology annotations

Catalysis of the reaction: D-xylulose + ATP = D-xylulose 5-phosphate + ADP + H+.

Identifier: GO:0004856
Parent terms: is a phosphotransferase activity, alcohol group as acceptor; is a carbohydrate kinase activity
Aspect: molecular function
Evidence codes: IBA biological aspect of ancestor; IEA electronic annotation

Genes annotated directly (1):
- R08D7.7 (putative sugar kinase R08D7.7): enables, IEA; IBA
